# Regulation of Neutrophil Migration (GO:1902622)

Organism: Homo sapiens
Source: Enrichr library GO Biological Process 2026
Set type: genes annotated to a Gene Ontology biological process
Resource: http://www.geneontology.org/

Genes (12):
- BST1 (bone marrow stromal cell antigen 1)
- FUT4 (fucosyltransferase 4)
- FUT7 (fucosyltransferase 7)
- JAM3 (junctional adhesion molecule 3)
- MPP1 (MAGUK p55 scaffold protein 1)
- MRGPRX2 (MAS related GPR family member X2)
- NCKAP1L (NCK associated protein 1 like)
- RAC1 (Rac family small GTPase 1)
- RAC2 (Rac family small GTPase 2)
- RAC3 (Rac family small GTPase 3)
- RTN4 (reticulon 4)
- SLAMF8 (SLAM family member 8)
